Gene list: TG(22:6(4Z,7Z,10Z,13Z,16Z,19Z)/20:5(5Z,8Z,11Z,14Z,17Z)/o-18:0)
Species: Homo sapiens
Database: Harmonizome dataset HMDB Metabolites of Enzymes
Link: http://www.hmdb.ca/metabolites/HMDB55946
Set type: metabolite
Association: protein-metabolite associations by manual literature curation
Measurement: association by literature curation

Genes (34):
LIPF PNPLA4 PNPLA3 MOGAT2 CPT1A APOB MGLL LIPE CES1 CETP LIPC LIPG MOGAT3 SLC27A1 LIPA MTTP PNLIPRP2 APOC3 PLB1 APOA5 PNLIP CD36 CPT2 APOA1 P4HB
CPT1B APOA4 PNLIPRP1 CEL MOGAT1 APOE LPL DGAT1 DGAT2
